Golgi ribbon formation
Macaca mulatta, Gene Ontology annotations

The formation of a continuous ribbon of interconnected Golgi stacks of flat cisternae.

Identifier: GO:0090161
Parent terms: is a Golgi organization
Child terms with annotated genes: asymmetric Golgi ribbon formation (2)
Aspect: biological process
Evidence codes: IBA biological aspect of ancestor; IEA electronic annotation; ISS sequence or structural similarity

Genes annotated directly (2):
- OPTN (optineurin): involved in, IEA; IBA; ISS
- TMED5 (transmembrane p24 trafficking protein 5): involved in, IBA; IEA

Genes annotated directly: involved in, IEA (8):
GCC2 VAMP4 GOLPH3 PRMT5 FHDC1 MYO18A GORASP1 TRIP11
